Organism: Sus scrofa
Source: Gene Ontology annotations
Aspect: biological process
Evidence codes: IBA biological aspect of ancestor; IEA electronic annotation

Genes annotated directly (3):
- BOK (BCL2 family apoptosis regulator BOK): involved in, IEA
- NCK1 (NCK adaptor protein 1): involved in, IBA; IEA
- RNF183 (ring finger protein 183): involved in, IBA

GO term: positive regulation of endoplasmic reticulum stress-induced intrinsic apoptotic signaling pathway
Any process that activates or increases the frequency, rate or extent of an endoplasmic reticulum stress-induced intrinsic apoptotic signaling pathway.
Identifier: GO:1902237
Synonyms: positive regulation of apoptosis in response to ER stress; positive regulation of apoptosis triggered by ER stress; positive regulation of endoplasmic reticulum stress-induced apoptosis; positive regulation of ER stress-induced apoptosis; positive regulation of intrinsic apoptotic signaling pathway in response to endoplasmic reticulum stress; positive regulation of intrinsic apoptotic signaling pathway induced by endoplasmic reticulum stress
Parent terms: is a regulation of endoplasmic reticulum stress-induced intrinsic apoptotic signaling pathway; is a positive regulation of response to endoplasmic reticulum stress; is a positive regulation of intrinsic apoptotic signaling pathway
Regulates: positively regulates intrinsic apoptotic signaling pathway in response to endoplasmic reticulum stress
